Alport syndrome
Caenorhabditis elegans, Alliance of Genome Resources disease annotations

A syndrome disease that is characterized by glomerulonephritis, end-stage kidney disease, and hearing loss.

Identifier: DOID:10983
Synonyms: Alport's syndrome; congenital hereditary hematuria; DISEASE OF GLOMERULAR BASEMENT MEMBRANE; familial nephritis; hematuria nephropathy deafness syndrome; hematuric hereditary nephritis
Parent terms: is a monogenic disease; is a nephritis; is a syndrome; is a collagen disease; is a Urogenital Abnormalities
Child terms with annotated genes: Alport syndrome 3A (2); Alport syndrome 2 (2); X-linked Alport syndrome (1)
Evidence codes: IEA electronic annotation

Associated genes (3):
- emb-9 (Collagen alpha-1(IV) chain): implicated via orthology, IEA based on COL4A5 (Hsa)
- zmp-5 (Peptidase metallopeptidase domain-containing protein): marker via orthology, IEA based on MMP3 (Hsa)
- zmp-6 (Peptidase metallopeptidase domain-containing protein): marker via orthology, IEA based on MMP3 (Hsa)

Further genes annotated to more specific terms (4):
- let-2 (Collagen alpha-2(IV) chain)
- nmy-1 (Myosin-11)
- nmy-2 (Myosin-11)
- T18D3.9 (Mitochondrial inner membrane protein Mpv17)
